Golgi-associated vesicle membrane
Mus musculus, Gene Ontology annotations

The lipid bilayer surrounding a vesicle associated with the Golgi apparatus.

Identifier: GO:0030660
Parent terms: is a cytoplasmic vesicle membrane; is a bounding membrane of organelle; part of Golgi-associated vesicle
Child terms with annotated genes: trans-Golgi network transport vesicle membrane (21); COPI-coated vesicle membrane (19)
Aspect: cellular component
Evidence codes: IBA biological aspect of ancestor; IDA direct assay; IEA electronic annotation; ISO sequence orthology; ISS sequence or structural similarity

Genes annotated directly (10):
- Zdhhc17 (zinc finger, DHHC domain containing 17): located in, ISS; IEA; ISO
- Sppl2b (signal peptide peptidase like 2B): is active in, IBA | located in, ISS; IEA; ISO
- Gphr (golgi pH regulator): located in, ISS; ISO
- Itm2b (integral membrane protein 2B): located in, ISS; IEA; ISO
- Cspg5 (chondroitin sulfate proteoglycan 5): located in, ISS; IEA; ISO
- Sppl2a (signal peptide peptidase like 2A): is active in, IBA | located in, ISS; IEA; ISO
- Zdhhc13 (zinc finger, DHHC domain containing 13): located in, IDA PMID:18794299
- Pi4ka (phosphatidylinositol 4-kinase alpha): located in, ISO
- Sppl2c (signal peptide peptidase 2C): is active in, IBA
- Sppl3 (signal peptide peptidase 3): is active in, IBA | located in, ISS; IEA; ISO

Further genes annotated to more specific terms (40):
Copb1 Ap1m2 Scyl1 Copz1 Copb2 Kdelr3 Synrg Slc18a3 Ap4b1 Kdelr2 Kdelr1 Dipk2a Nrgn Copa Cltb Aftph Copz2 Ap1g1 Cltc Oca2 Tmed7 Arcn1 Rassf9 Cope Golga5
Copg2 Ap1m1 Copg1 Ap1s3 Tmed3 Ap1b1 Ap2b1 Ap1s2 Tmed2 Furin Vma12 Clba1 Ap1s1 Clta Ap1g2
